# GABA catabolic process

Organism: Pseudomonas aeruginosa PAO1
Source: Gene Ontology annotations
Aspect: biological process
Evidence codes: IBA biological aspect of ancestor; IEA electronic annotation

The chemical reactions and pathways resulting in the breakdown of gamma-aminobutyric acid (GABA).

Genes annotated directly (2):
- davD: involved in, IEA; IBA
- PA0266 (5-aminovalerate aminotransferase DavT): involved in, IBA

Identifier: GO:0009450
Synonyms: 4-aminobutanoate catabolic process; 4-aminobutanoate catabolism; 4-aminobutyrate catabolic process; 4-aminobutyrate catabolism; GABA catabolism; gamma-aminobutyric acid breakdown
Parent terms: is a amino acid catabolic process; is a non-proteinogenic amino acid catabolic process
